RNA catabolic process
Canis lupus familiaris, Gene Ontology annotations

The chemical reactions and pathways resulting in the breakdown of RNA, ribonucleic acid, one of the two main type of nucleic acid, consisting of a long, unbranched macromolecule formed from ribonucleotides joined in 3',5'-phosphodiester linkage.

Identifier: GO:0006401
Synonyms: RNA breakdown; RNA catabolism; RNA degradation
Parent terms: is a RNA metabolic process; is a nucleic acid catabolic process
Child terms with annotated genes: RNA fragment catabolic process (1); mitochondrial RNA catabolic process (5); mRNA catabolic process (101); miRNA catabolic process (7); rRNA catabolic process (14); snRNA catabolic process (2); sno(s)RNA catabolic process (3); tRNA decay (9); DNA replication, removal of RNA primer (4); polyadenylation-dependent RNA catabolic process (2); RNA surveillance (38); CUT catabolic process (5); lncRNA catabolic process (2); pre-mRNA catabolic process (1)
Aspect: biological process
Evidence codes: IBA biological aspect of ancestor; IEA electronic annotation

Genes annotated directly (5):
- DBR1 (debranching RNA lariats 1): involved in, IBA
- ISG20 (interferon stimulated exonuclease gene 20): involved in, IBA; IEA
- MTREX (Mtr4 exosome RNA helicase): involved in, IEA; IBA
- RNASEH2C (ribonuclease H2 subunit C): involved in, IEA; IBA
- RNASET2 (ribonuclease T2): involved in, IBA; IEA

Genes annotated directly: involved in, IEA (17):
DIS3, DIS3L, EXOSC10, EXOSC2, EXOSC4, EXOSC7, EXOSC8, EXOSC9, NCBP1, PARN, PNPT1, RNASEH2A, RNASEH2B, SKIC3, SUPV3L1, TENT4A, TENT4B

Further genes annotated to more specific terms (123):
LSM4 A0A8I3N326 TENT2 SSB MRTO4 DNA2 SMG6 A0A8I3PC57 A0A8I3Q0S2 INTS7 UPF1 CSDE1 RIOK3 MAGOH ERN2 CNOT4 LSM7 A0A8I3PUR5 DCP2 EDC3 POP1 A0A8I3PL00 DXO EXOSC1 INTS14
INTS9 METTL16 RC3H2 UPF3A UPF2 CNOT10 TUT4 PAN2 SMG1 SND1 GTPBP1 CNOT1 SMG7 TRIR PDE12 INTS3 DCPS PNRC2 XRN2 CNOT6 PDE6C NUDT16 SMG8 ATM ZCCHC7
SAMD4B LSM14B A0A5F4C3R1 SMG9 INTS5 LOC119876038 UPF3B WDR82 INTS15 A0A8I3P2I6 CNOT3 ZPR1 MTPAP NANOS2 RIDA PNRC1 PAN3 NCBP2L INTS11 PPP2CA ZFP36L1 ZC3H4 PATL2 ANGEL2 XRN1
LOC119865119 INTS12 PATL1 AGO1 EXOSC5 DCP1B TRNT1 RC3H1 RBM8A PNLDC1 DCP1A MYEF2 RNASEH1 TUT1 DDX5 EDC4 CNOT7 PYM1 EXOSC3 SWT1 ELOB LIN28B BICC1 SLFN14 ZFP36
ZFP36L2 CNOT9 NOCT TESK1 C1QBP A0A8I3N2N4 SAMD4A INTS1 MAGOHB DHX34 REXO2 FEN1 LSM1 A0A8I3N710 EIF4A3 INTS2 THRAP3 RNF10 DIS3L2 INTS13 INTS8 EXOSC6 SMG5
